Curated Gene Ontology annotations of one organism
Evidence codes: ISS sequence or structural similarity

ATP hydrolysis activity (molecular function, GO:0016887)
- P26182 (Actin): enables, ISS

Organism: Achlya bisexualis
